# Kidney_Takahashi03_30genes_papillary

Organism: Homo sapiens
Source: GeneSigDB
Tissue: Kidney
Study organism: Human
Platform: Custom cDNA Array
Source paper: PMID 14555994, Table21

Table 2. Relatively more highly expressed genes in papillary RCC. Top 30 differential expressed cDNA in papillary RCC are listed. They are significantly more highly expressed in papillary RCC compared to all other types of kidney tumors studied by 10ÿ000 times of permutation test. Fold change indicates papillary RCC have relatively higher expression of this fold change compared to all other types of kidney tumors studied

Genes (24):
ACE2 ACSM2B AKR1C1 AKR1C3 ALDH1A1 AMACR APOC1 CLDN4 CTSC DNM1 GDA GLYAT HOGA1 HS3ST1 IGFBP6 ITGB8 KCNJ15 NIT2 OCIAD2 PAPLN RBM15B SLC6A8 ST14 WFDC2
